Gene set: decreased susceptibility to induced choroidal neovascularization
Species: Mus musculus (genes given as human orthologs)
Database: Harmonizome dataset MPO Gene-Phenotype Associations
Description: reduction or absence of growth of new, abnormal blood vessels that originate in the choroid through a break in the Bruch membrane into the sub-retinal pigment epithelium or subretinal space and may result in visual loss as a result of chemical or mechanical manipulation (e.g. laser-induced trauma) (Mammalian Phenotype Ontology, MP_0003434)
Link: http://www.informatics.jax.org/searches/Phat.cgi?id=MP:0003434
Set type: phenotype
Association: gene-phenotype associations from phenotyping studies of knockout mice
Measurement: association by various assays depending on phenotype

Genes (9):
ADAM15 ICAM1 IL10 ITGB2 NOS1 NOS2 PLAT PLAU PLG
